Organism: Mus musculus
Source: CellMarker 2.0
Tissue: Skin
Condition: normal

Marker genes (8):
- Leprot (leptin receptor overlapping transcript): reported as LEPR; review (PMID 35171653)
- αSMA: experiment (PMID 31126957, 34716325)
- Mmp3 (matrix metallopeptidase 3): review (PMID 35171653)
- Mmp13 (matrix metallopeptidase 13): review (PMID 35171653)
- Pdgfra (platelet derived growth factor receptor, alpha polypeptide): review (PMID 35171653)
- Mest (mesoderm specific transcript): experiment (PMID 32755548)
- Atxn1 (ataxin 1): reported as Sca1; experiment (PMID 32755548)
- Dlk1 (delta like non-canonical Notch ligand 1): experiment (PMID 32755548)

Cell type: Myofibroblast, Skin
Cell Ontology: CL:0000186
Papers: Distinct Regulatory Programs Control the Latent Regenerative Potential of Dermal Fibroblasts during Wound Healing. Cell stem cell 2020 (PMID 32755548) | Low RUNX3 expression alters dendritic cell function in patients with systemic sclerosis and contributes to enhanced fibrosis. Annals of the rheumatic diseases 2019 (PMID 31126957) | The serine proteases dipeptidyl-peptidase 4 and urokinase are key molecules in human and mouse scar formation. Nature communications 2021 (PMID 34716325) | Antimicrobial production by perifollicular dermal preadipocytes is essential to the pathophysiology of acne. Science translational medicine 2022 (PMID 35171653)
